very long-chain fatty acid-CoA ligase activity
Rattus norvegicus, Gene Ontology annotations

Catalysis of the reaction: a very long-chain fatty acid + ATP + CoA = a very long-chain fatty acyl-CoA + AMP + diphosphate. A very long-chain fatty acid has an aliphatic tail containing more than 22 carbons.

Identifier: GO:0031957
Synonyms: very-long-chain fatty acid-CoA ligase activity; very-long-chain-fatty-acid-CoA ligase activity
Parent terms: is a fatty acid-CoA ligase activity
Aspect: molecular function
Evidence codes: IEA electronic annotation; IMP mutant phenotype; ISO sequence orthology; ISS sequence or structural similarity

Genes annotated directly (5):
- Acsbg1 (acyl-CoA synthetase bubblegum family member 1): enables, ISS; ISO
- Acsbg2 (acyl-CoA synthetase bubblegum family member 2): enables, IEA
- Acsl4 (acyl-CoA synthetase long-chain family member 4): enables, ISO
- Slc27a2 (solute carrier family 27 member 2): enables, IMP PMID:10640429; IEA; ISO; ISS PMID:10198260
- Slc27a6 (solute carrier family 27 member 6): enables, ISO

Genes annotated directly: enables, IEA; ISO (5):
- Acsf3 (acyl-CoA synthetase family member 3)
- Slc27a1 (solute carrier family 27 member 1)
- Slc27a3 (solute carrier family 27 member 3)
- Slc27a4 (solute carrier family 27 member 4)
- Slc27a5 (solute carrier family 27 member 5)
